Signature: Lung_Broet09_171genes
Species: Homo sapiens
Database: GeneSigDB
Description: Supplementary Table 3. Integrated signature
Tissue: Lung
Study organism: Human
Platform: affy_U133Plus2
Source paper: PMID 19176396, SuppTable31

Genes (99):
- BCAR1 (BCAR1 scaffold protein, Cas family member)
- JPT2 (Jupiter microtubule associated homolog 2)
- CIITA (class II major histocompatibility complex transactivator)
- GSPT1 (G1 to S phase transition 1)
- LDHD (lactate dehydrogenase D)
- EMP2 (epithelial membrane protein 2)
- ZFP1 (ZFP1 zinc finger protein)
- TMEM186 (transmembrane protein 186)
- WDR59 (WD repeat domain 59)
- FAM234A (family with sequence similarity 234 member A)
- TXNDC11 (thioredoxin domain containing 11)
- PDPK1 (3-phosphoinositide dependent protein kinase 1)
- HYAL4 (hyaluronidase 4)
- DGCR5 (DiGeorge syndrome critical region gene 5)
- HAPSTR1 (HUWE1 associated protein modifying stress responses)
- IST1 (IST1 factor associated with ESCRT-III)
- SPSB3 (splA/ryanodine receptor domain and SOCS box containing 3)
- WASL (WASP like actin nucleation promoting factor)
- METTL22 (methyltransferase 22, Kin17 lysine)
- CARHSP1 (calcium regulated heat stable protein 1)
- PSMD7 (proteasome 26S subunit, non-ATPase 7)
- ESS2 (ess-2 spliceosome associated protein)
- PMM2 (phosphomannomutase 2)
- ATXN1L (ataxin 1 like)
- STRIP2 (striatin interacting protein 2)
- GLG1 (golgi glycoprotein 1)
- HIC2 (HIC ZBTB transcriptional repressor 2)
- FAHD1 (FAH domain containing oxaloacetate decarboxylase 1)
- TNPO3 (transportin 3)
- ZNRF1 (zinc and ring finger 1)
- NRF1 (nuclear respiratory factor 1)
- COTL1 (coactosin like F-actin binding protein 1)
- ATF7IP2 (activating transcription factor 7 interacting protein 2)
- AP1G1 (adaptor related protein complex 1 subunit gamma 1)
- NDUFB10 (NADH:ubiquinone oxidoreductase subunit B10)
- IQUB (IQ motif and ubiquitin domain containing)
- IRF5 (interferon regulatory factor 5)
- CLEC16A (C-type lectin domain containing 16A)
- POT1 (protection of telomeres 1)
- UBE2L3 (ubiquitin conjugating enzyme E2 L3)
- TERF2IP (TERF2 interacting protein)
- MRPS34 (mitochondrial ribosomal protein S34)
- HBM (hemoglobin subunit mu)
- CFDP1 (chromatin remodeling protein CFDP1)
- MSRB1 (methionine sulfoxide reductase B1)
- PTPRZ1 (protein tyrosine phosphatase receptor type Z1)
- KARS1 (lysyl-tRNA synthetase 1)
- HAGH (hydroxyacylglutathione hydrolase)
- ZNF19 (zinc finger protein 19)
- NUBP1 (NUBP iron-sulfur cluster assembly factor 1, cytosolic)
- NME3 (NME/NM23 nucleoside diphosphate kinase 3)
- CAPN15 (calpain 15)
- PRM1 (protamine 1)
- RP5-1125A11.1
- TSPAN33 (tetraspanin 33)
- TMEM231 (transmembrane protein 231)
- MAP2K2 (mitogen-activated protein kinase kinase 2)
- SHISA9 (shisa family member 9)
- DGCR2 (DiGeorge syndrome critical region gene 2)
- CA12 (carbonic anhydrase 12)
- RPL18 (ribosomal protein L18)
- DECR2 (2,4-dienoyl-CoA reductase 2)
- TXNL4B (thioredoxin like 4B)
- C22orf39 (chromosome 22 open reading frame 39)
- RRN3 (RNA polymerase I transcription factor RRN3)
- TMEM191A (transmembrane protein 191A (pseudogene))
- MRTFB (myocardin related transcription factor B)
- ADAT1 (adenosine deaminase tRNA specific 1)
- AC099508.1
- AHCYL2 (adenosylhomocysteinase like 2)
- MRPL28 (mitochondrial ribosomal protein L28)
- CLTCL1 (clathrin heavy chain like 1)
- MAF (MAF bZIP transcription factor)
- ERCC4 (ERCC excision repair 4, endonuclease catalytic subunit)
- EME2 (essential meiotic structure-specific endonuclease subunit 2)
- MRPL40 (mitochondrial ribosomal protein L40)
- GRM8 (glutamate metabotropic receptor 8)
- RALY (RALY heterogeneous nuclear ribonucleoprotein)
- AC040173.1
- MLKL (mixed lineage kinase domain like pseudokinase)
- DHODH (dihydroorotate dehydrogenase (quinone))
- CHST6 (carbohydrate sulfotransferase 6)
- TMEM170A (transmembrane protein 170A)
- ARHGDIG (Rho GDP dissociation inhibitor gamma)
- MEIOB (meiosis specific with OB-fold)
- NUBP2 (NUBP iron-sulfur cluster assembly factor 2, cytosolic)
- CHST4 (carbohydrate sulfotransferase 4)
- IMPDH1 (inosine monophosphate dehydrogenase 1)
- ZFHX3 (zinc finger homeobox 3)
- ZNF23 (zinc finger protein 23)
- HP (haptoglobin)
- DHX38 (DEAH-box helicase 38)
- GPR37 (G protein-coupled receptor 37)
- USP7 (ubiquitin specific peptidase 7)
- RMI2 (RecQ mediated genome instability 2)
- LUC7L (LUC7 like)
- LITAF (lipopolysaccharide induced TNF factor)
- ABAT (4-aminobutyrate aminotransferase)
- ASB15 (ankyrin repeat and SOCS box containing 15)
